Organism: Homo sapiens
Source: Harmonizome dataset GO Biological Process Annotations 2025
Set type: biological process
Association: gene-biological process associations from curated gene annotations
Measurement: association by literature curation

Genes (10):
CTCF, CTCFL, DIRAS3, DNMT3L, IGF2, KDM1B, MECP2, PRMT7, ZDBF2, ZFP57

Gene list: genomic imprinting
Link: http://amigo.geneontology.org/amigo/term/GO:0071514
